nuclear mineralocorticoid receptor binding
Macaca mulatta, Gene Ontology annotations

Binding to a nuclear mineralocorticoid receptor.

Identifier: GO:0031962
Parent terms: is a nuclear receptor binding
Aspect: molecular function
Evidence codes: IEA electronic annotation

Genes annotated directly (1):
- SMAD3 (SMAD family member 3): enables, IEA
